ZKSCAN8 (zinc finger with KRAB and SCAN domains 8)
Homo sapiens, DoRothEA, low-confidence levels D and E

Confidence scale: A (highest, curated) to E (lowest, predicted from motifs or co-expression)

Confidence E, positive mode of regulation (414):
MTMR7, UQCR10, PTAR1, NPAT, RNMT, ACR, SENP6, TRIM44, ANGEL2, PIKFYVE, UFL1, TADA1, ZNF736, SH3D19, PEX1, MRTFB, VIRMA, DYNC1LI2, SIN3A, ZNF12, RAD54L2, ZMYM2, FNBP4, CNTD1, PHF12,
GOLGB1, PNISR, FAM91A1, H6PD, CCDC188, KMT2E, CALB1, RFC1, GABPB1, REV1, ZNF350, BTAF1, RMP64, LUC7L2, UBR5, BRWD3, GPATCH2L, BNIP2, MTCP1, LIFR, TNRC6A, ZNF25, PMVK, ZNF740, RBM33,
UHRF2, RBM25, DCAF8, ZDHHC17, XPC, HSPE1, FBXO9, TENT4A, ZNF773, RWDD2A, TRIM33, PRKAA1, MAPK8, BLTP1, ZNF75D, USP49, TPH1, ASAP1, STIP1, PSENEN, GAPVD1, ZNF566, ANKRD12, ZNF483, CKS2,
TTC21B, TSPYL2, SETD1B, GPRASP1, ZNF292, RPAIN, ZNF23, GATAD2B, RIF1, ZCCHC4, ZNF791, ZNF275, ATG2B, TPP2, SEPSECS, MARCHF6, KMT2A, XPO4, RBBP6, POU2F1, NFX1, SON, TRAPPC6B, COMMD7, BCL9,
DDHD2, JMY, CUL4A, ZNF432, SLC9A8, CCDC38, TAF1, KDM5A, RRAGB, ZNF354C, ZNF155, RIC1, ZNF160, SLC4A7, IKZF4, LY6G5B, ZNF800, TSSK4, NHLRC3, DNAJC24, EIPR1, MRPL12, WRN, TFDP2, KDM3B,
QRICH1, AFF4, FPGT-TNNI3K, DENND4C, CCDC50, PRPF40A, SUPT6H, NUP107, BOLA3, ZNF154, EEF2K, ZNF655, COG1, GGNBP2, FKBP4, ASH1L, ATP5F1E, ZNF451, ZDBF2, RICTOR, CAPN7, LMNB2, HSPA14, NR2C2, CDHR5,
UBXN4, REV3L, PKD2, SLC25A11, CHD6, ZNF596, PPWD1, FIBP, ANKHD1, ZNF230, FHIP2A, ZSCAN12, UBR4, ARID4B, TIMM8B, SREK1, BCLAF3, ZIK1, CIAO2B, KLHL42, EOGT, BRD1, KHNYN, UBP1, XRN1,
NBPF12, SSNA1, BLTP3A, RERE, UBXN7, ZNF549, VPS39, SMARCC2, H1-7, DDX24, DMXL1, RSBN1, U2SURP, JMJD1C, ZNF7, RBL2, DDX46, SERF2, PP2D1, CHD2, NKTR, ZNF33A, SHPRH, THOC2, RNF103,
ETAA1, ICA1L, GORAB, PHIP, BAZ2A, CBLB, CYP2A6, CCDC167, ZNF3, PCNX1, GOLGA6L4, ZNF829, PEX5L, VAMP4, ZNF304, HNRNPA1L2, TGFBRAP1, PBLD, ZNF256, ICE1, TENT2, TP53INP1, INCA1, DHX36, ERVW-1,
SECISBP2, NR2C1, ATG14, ZNF136, ZSCAN29, DBR1, AP1G1, ENDOU, PIK3C2A, METTL14, CREBZF, ZRANB2, SENP7, RORA, HSPA1A, RNPC3, LDB1, MRPL52, SNRNP200, ZNF8, NME9, BOD1L1, EIF2B3, ZSCAN25, ZNF441,
MECP2, DCUN1D4, MED23, POLR2B, ZNF197, UQCRQ, MAP3K2, STYXL1, FMR1, ARMCX4, EDRF1, ZNF449, INO80D, ERVK3-1, MASP2, ZNF699, PHC3, ZNF621, RFX5, FRS2, FBXO21, TMEM141, DENND11, ZNF326, AKAP8,
DPP8, OCRL, CIRBP, TECTA, NEU3, GON4L, TUBGCP3, TMEM220, SMAD4, SESTD1, BRWD1, RBAK, ZNF333, FBXW2, HERC1, FAM217A, DYNLL1, DNAJB1, KMT2D, FKTN, ZNF529, RAB11FIP2, MTX3, ATP6V0A2, RNF146,
TNKS2, CEP57, ZBTB8A, SF3B1, DOP1A, NFAT5, KLHL11, PRPF38B, RCOR3, MYSM1, FOXJ2, ZC3H6, KLHL20, ARFGEF2, IREB2, EAPP, APH1B, DVL3, WDFY2, WDR19, FBXO38, NEMP1, BIRC6, CARF, TTC32,
GPATCH8, SCML1, PHF23, PIK3C3, WDR26, RBIS, MDC1, MTR, TBP, KCNIP4, DCAF16, DNAJB14, WDR91, SBF2, SRSF11, ZNF383, TSTD2, DHX38, DDX42, USP34, ATXN1L, PRP4K, DICER1, NUP155, RC3H2,
PNN, RAPGEF2, ARID4A, TMED8, LRIG2, YTHDC2, DDHD1, KCTD18, GPALPP1, ZBTB26, GLRX2, THUMPD1, LASP1NB, DIS3, ZNF507, KDM3A, USP24, SEC22C, RNF38, ANKRD11, ATOSA, ZC3H7A, PRPF8, ALG10B, TIMM13,
TMEM252, ABCA1, TNKS, SKOR1, LAMTOR2, TPR, CENPC, FNIP1, AASS, SCAF8, ZZEF1, ISOC2, NDUFB2, SRSF10, ZNF461, MEF2A, FAM76B, ZNF224, TBCEL, GCC2, MRPL48, GP1BA, UBR2, COA3, RBM44,
COA6, DDX17, SLC25A36, VPS13B, PAN3, TEX56P, CCDC39, DPY19L3, HGSNAT, SLC23A2, NOP10, ZBTB39, FUBP3, SETDB1
